Organism: Danio rerio
Source: Alliance of Genome Resources disease annotations
Evidence codes: IEA electronic annotation

Associated genes (1):
- itpr3 (inositol 1,4,5-trisphosphate receptor, type 3): implicated via orthology, IEA based on ITPR3 (Hsa)

Disease: immunodeficiency 133
A primary immunodeficiency disease that is characterized immunodeficiency manifest as combined immunodeficiency (CID) or common variable immunodeficiency (CVID) and features of ectodermal dysplasia, notably dysmorphic conical incisors and sparse hair, and that has material basis in heterozygous mutation in the ITPR3 gene on chromosome 6p21.
Identifier: DOID:0061096
Synonyms: IMD133; Immunodeficiency 133 with autoimmunity and autoinflammation; immunodeficiency 133 with ectodermal dysplasia with or without peripheral neuropathy
Parent terms: is a autosomal dominant disease; is a primary immunodeficiency disease
